abnormal myeloid cell number
Rattus norvegicus, Rat Genome Database, Mammalian Phenotype annotations

any anomaly in the expected number of cells of the myeloid lineage

Identifier: MP:0013661
Parent terms: is a abnormal hematopoietic cell number; is a abnormal myeloid cell morphology
Child terms with annotated genes: abnormal erythrocyte cell number (5); abnormal reticulocyte cell number (3); decreased myeloid cell number (6); increased myeloid cell number (4)

Genes whose perturbation gives this phenotype (1):
- Gla (galactosidase, alpha): PMID:34320241

Further genes annotated to more specific terms (7):
F8, Ugt1a1, Adamts13, Lrrk2, Ahr, Cd59b, Kit
